Phenotype: Diarrhea
Species: Homo sapiens
Database: Human Phenotype Ontology gene annotations
Description: Abnormally increased frequency (usually defined as three or more) loose or watery bowel movements a day.
Identifier: HP:0002014
Synonyms: Diarrhoea; Watery stool
Parent terms: is a Abdominal symptom
Child terms with annotated genes: Chronic diarrhea (124); Intractable diarrhea (13); Intermittent diarrhea (27); Protracted diarrhea (16); Secretory diarrhea (14); Bloody diarrhea (49); Osmotic diarrhea (1); Mucoid diarrhea (1)

Genes with this phenotype in their diseases (316):
- DES: myofibrillar myopathy 1 (OMIM:601419)
- ELANE: Autosomal dominant severe congenital neutropenia (ORPHA:486, frequent)
- LCT: congenital lactase deficiency (OMIM:223000)
- DOT1L: Nil-Deshwar neurodevelopmental syndrome (OMIM:621265, 1/1)
- MPI: MPI-CDG (ORPHA:79319, very frequent); MPI-congenital disorder of glycosylation (OMIM:602579, 2/2)
- MYO5B: Microvillus inclusion disease (ORPHA:2290, frequent)
- RNU6ATAC: Mendez-Johnson immunoneurologic syndrome (OMIM:621585, 1/1)
- SP110: Hepatic veno-occlusive disease-immunodeficiency syndrome (ORPHA:79124, occasional)
- ERCC6: Cockayne syndrome type 1 (ORPHA:90321, frequent)
- CFHR3: hemolytic uremic syndrome, atypical, susceptibility to, 1 (OMIM:235400)
- DOLK: DK1-congenital disorder of glycosylation (OMIM:610768, 1/4)
- CD3E: T-B+NK+ severe combined immunodeficiency due to CD3delta/CD3epsilon/CD3zeta deficiency (ORPHA:169160, occasional)
- NAGLU: mucopolysaccharidosis type 3B (OMIM:252920)
- COG7: COG7-CDG (ORPHA:79333, frequent)
- CACNA1A: Alternating hemiplegia of childhood (ORPHA:2131, frequent)
- CAV1: partial lipodystrophy, congenital cataracts, and neurodegeneration syndrome (OMIM:606721, 1/2)
- RIPK1: immunodeficiency 57 (OMIM:618108, 4/4)
- NCF4: granulomatous disease, chronic, autosomal recessive, cytochrome b-positive, type 3 (OMIM:613960, 1/1)
- SGSH: mucopolysaccharidosis type 3A (OMIM:252900, 59/72)
- RRM2B: Mitochondrial neurogastrointestinal encephalomyopathy (ORPHA:298, frequent); mitochondrial DNA depletion syndrome 8a (OMIM:612075, 1/7)
- IRF1: immunodeficiency 117 (OMIM:620668, 1/2)
- SPI1: Autosomal non-syndromic agammaglobulinemia (ORPHA:33110, very frequent)
- TTR: amyloidosis, hereditary systemic 1 (OMIM:105210); ATTRV30M amyloidosis (ORPHA:85447, frequent)
- ARX: X-linked lissencephaly with abnormal genitalia (OMIM:300215)
- CR2: immunodeficiency, common variable, 2 (OMIM:240500)
- ACADM: Medium chain acyl-CoA dehydrogenase deficiency (ORPHA:42, occasional)
- DNASE1L3 (deoxyribonuclease 1L3): Hypocomplementemic urticarial vasculitis (ORPHA:36412, occasional)
- OTULIN: autoinflammation, panniculitis, and dermatosis syndrome, autosomal recessive (OMIM:617099, 3/3)
- SRSF2: Aggressive systemic mastocytosis (ORPHA:98850, frequent); Systemic mastocytosis with associated hematologic neoplasm (ORPHA:98849, occasional)
- TGFB1: cystic fibrosis (OMIM:219700, 15/71)
- MT-CO1: MELAS (ORPHA:550, occasional)
- NEUROG3: congenital malabsorptive diarrhea 4 (OMIM:610370); Enteric anendocrinosis (ORPHA:83620, very frequent)
- SDHB: Carney triad (ORPHA:139411, very frequent)
- KARS1: Early-onset progressive leukoencephalopathy-central nervous system calcification-deafness-visual impairment syndrome (ORPHA:3240, occasional)
- HPGD (15-hydroxyprostaglandin dehydrogenase): Pachydermoperiostosis (ORPHA:2796, frequent)
- APC: Familial adenomatous polyposis (ORPHA:733, frequent)
- LRRK2 (leucine rich repeat kinase 2): Young-onset Parkinson disease (ORPHA:2828, occasional)
- FOXN1: T-cell immunodeficiency with thymic aplasia (ORPHA:83471, occasional)
- CD3D: T-B+NK+ severe combined immunodeficiency due to CD3delta/CD3epsilon/CD3zeta deficiency (ORPHA:169160, occasional)
- HMBS (hydroxymethylbilane synthase): acute intermittent porphyria (autosomal dominant) (OMIM:176000); Acute intermittent porphyria (ORPHA:79276, occasional)
- MT-TS2: MELAS (ORPHA:550, occasional)
- SRP19: Autosomal dominant severe congenital neutropenia (ORPHA:486, frequent)
- SCNN1A (sodium channel epithelial 1 subunit alpha): pseudohypoaldosteronism, type IB1, autosomal recessive (OMIM:264350)
- GLA: Fabry disease (OMIM:301500)
- NBN: Nijmegen breakage syndrome (OMIM:251260)
- STAT3: hyper-IgE recurrent infection syndrome 1, autosomal dominant (OMIM:147060, 5/70)
- SLC25A13: Neonatal intrahepatic cholestasis due to citrin deficiency (ORPHA:247598, frequent); Citrullinemia type II (ORPHA:247585, occasional)
- RFX6: hypoplastic pancreas-intestinal atresia-hypoplastic gallbalder syndrome (OMIM:615710)
- UCHL1: Young-onset Parkinson disease (ORPHA:2828, occasional)
- MCM10: immunodeficiency 80 with or without congenital cardiomyopathy (OMIM:619313, 1/1)
- CDKN2B: Multiple endocrine neoplasia type 1 (ORPHA:652, frequent)
- HLA-B: Behçet disease (ORPHA:117, very rare); Reactive arthritis (ORPHA:29207, very frequent); Stevens-Johnson syndrome (ORPHA:36426, very frequent)
- STX3: Microvillus inclusion disease (ORPHA:2290, frequent)
- MYD88: Waldenström macroglobulinemia (ORPHA:33226, occasional)
- TCIRG1: Autosomal dominant severe congenital neutropenia (ORPHA:486, frequent)
- STAT4: Behçet disease (ORPHA:117, very rare); Pediatric systemic lupus erythematosus (ORPHA:93552, very rare)
- SLC19A2: Thiamine-responsive megaloblastic anemia syndrome (ORPHA:49827, very frequent)
- IGKC: IMMUNOGLOBULIN KAPPA LIGHT CHAIN DEFICIENCY (OMIM:614102, occasional)
- HGSNAT: mucopolysaccharidosis type 3C (OMIM:252930)
- RUNX1: Aggressive systemic mastocytosis (ORPHA:98850, frequent)
- RFXAP: Immunodeficiency by defective expression of MHC class II (ORPHA:572, frequent)
- RFXANK: Immunodeficiency by defective expression of MHC class II (ORPHA:572, frequent)
- ERAP1: Behçet disease (ORPHA:117, very rare)
- ALG2: congenital disorder of glycosylation, type Ii (OMIM:607906, 1/3)
- MT-ND6: MELAS (ORPHA:550, occasional)
- ANAPC1: Rothmund-Thomson syndrome type 1 (ORPHA:221008, occasional)
- UQCRH: mitochondrial complex III deficiency, nuclear type 11 (OMIM:620137, 1/2)
- CTLA4: Autoimmune lymphoproliferative syndrome due to CTLA4 haploinsuffiency (ORPHA:436159, frequent); autoimmune lymphoproliferative syndrome due to CTLA4 haploinsufficiency (OMIM:616100, 51/133)
- SLC1A3: Alternating hemiplegia of childhood (ORPHA:2131, frequent)
- SAR1B: Chylomicron retention disease (ORPHA:71, obligate); chylomicron retention disease (OMIM:246700)
- EDNRB: Hirschsprung disease (ORPHA:388, occasional)
- HS3ST6: angioedema, hereditary, 8 (OMIM:619367)
- SYNJ1: Young-onset Parkinson disease (ORPHA:2828, occasional)
- SI: congenital sucrase-isomaltase deficiency (OMIM:222900, 1/1); Congenital sucrase-isomaltase deficiency (ORPHA:35122, very frequent)
- GINS1: combined immunodeficiency due to GINS1 deficiency (OMIM:617827, 2/5)
- SLC46A1: hereditary folate malabsorption (OMIM:229050, 2/2); Hereditary folate malabsorption (ORPHA:90045, very frequent)
- CFH: hemolytic uremic syndrome, atypical, susceptibility to, 1 (OMIM:235400)
- ELF4: autoinflammatory syndrome, familial, X-linked, Behcet-like 2 (OMIM:301074, 1/3)
- ATP1A3: Alternating hemiplegia of childhood (ORPHA:2131, frequent)
- IFIH1: Aicardi-Goutieres syndrome 7 (OMIM:615846, 1/5)
- SKIC2: trichohepatoenteric syndrome 2 (OMIM:614602, 6/6)
- KCNK3: developmental delay with sleep apnea (OMIM:621402, 1/1)
- SEMA3D: Hirschsprung disease (ORPHA:388, occasional)
- SCN2A: Alternating hemiplegia of childhood (ORPHA:2131, frequent)
- RNF168: RIDDLE syndrome (ORPHA:420741, occasional)
- CYP7B1: congenital bile acid synthesis defect 3 (OMIM:613812)
- HLA-DQA1: celiac disease (OMIM:212750)
- IRAK1 (interleukin 1 receptor associated kinase 1): Pediatric systemic lupus erythematosus (ORPHA:93552, very rare)
- SREBF1: Hirschsprung disease (ORPHA:388, occasional)
- AKR1D1: congenital bile acid synthesis defect 2 (OMIM:235555)
- ASXL1: Aggressive systemic mastocytosis (ORPHA:98850, frequent); Systemic mastocytosis with associated hematologic neoplasm (ORPHA:98849, occasional)
- MCM6: Lactose Intolerance, Adult Type (OMIM:223100)
- SDHC (succinate dehydrogenase complex subunit C): Carney triad (ORPHA:139411, very frequent)
- SLC37A4: Glycogen storage disease due to glucose-6-phosphatase deficiency type Ib (ORPHA:79259, occasional)
- ACTG2: visceral myopathy 1 (OMIM:155310)
- MT-TF: MELAS (ORPHA:550, occasional)
- SLC12A1: Bartter disease type 1 (OMIM:601678)
- HMGCS2: 3-hydroxy-3-methylglutaryl-CoA synthase deficiency (OMIM:605911, 1/1)
- LYN: autoinflammatory disease, systemic, with vasculitis (OMIM:620376, 1/1)
- TCF3: Autosomal non-syndromic agammaglobulinemia (ORPHA:33110, very frequent)
- AVP: Hereditary arginine vasopressin deficiency (ORPHA:30925, frequent)
- DPM1 (dolichyl-phosphate mannosyltransferase subunit 1, catalytic): DPM1-CDG (ORPHA:79322, occasional)
- MYO1A: congenital diarrhea 15 (OMIM:621179, 1/1)
- IFNG: immunodeficiency 69 (OMIM:618963)
- IL7R: immunodeficiency 104 (OMIM:608971)
- PSTPIP1: hyperzincemia with functional zinc depletion (OMIM:601979)
- GRWD1: congenital diarrhea 14 (OMIM:621160, 2/2)
- PHKA2: Glycogen storage disease due to liver phosphorylase kinase deficiency (ORPHA:264580, very rare)
- MGME1: Progressive external ophthalmoplegia-myopathy-emaciation syndrome (ORPHA:352447, very rare)
- HTRA2: Young-onset Parkinson disease (ORPHA:2828, occasional)
- SCN11A: hereditary sensory and autonomic neuropathy type 7 (OMIM:615548)
- CD4: Whipple disease (ORPHA:3452, very frequent)
- MT-ND1: MELAS (ORPHA:550, occasional)
- KIT: Systemic mastocytosis with associated hematologic neoplasm (ORPHA:98849, occasional); Cutaneous mastocytoma (ORPHA:79455, frequent)
- OPLAH: 5-oxoprolinase deficiency (OMIM:260005)
- ECE1: Hirschsprung disease (ORPHA:388, occasional)
- DDC: Aromatic L-amino acid decarboxylase deficiency (ORPHA:35708, very rare); aromatic L-amino acid decarboxylase deficiency (OMIM:608643, 5/11)
- ALDOB (aldolase, fructose-bisphosphate B): Hereditary fructose intolerance (ORPHA:469, frequent)
- FBP1: Fructose-1,6-bisphosphatase deficiency (ORPHA:348, frequent)
- ANO1: intestinal dysmotility syndrome (OMIM:620045, 2/2)
- SGSM3: autosomal recessive intellectual developmental disorder 84 (OMIM:620401, 1/1)
- FCGR2A: cystic fibrosis (OMIM:219700, 15/71)
- MAOA: Brunner syndrome (OMIM:300615, very rare)
- SLCO2A1: Pachydermoperiostosis (ORPHA:2796, frequent)
- PARK7: Young-onset Parkinson disease (ORPHA:2828, occasional)
- SPP1: Pediatric systemic lupus erythematosus (ORPHA:93552, very rare)
- KCNJ1: Bartter disease type 2 (OMIM:241200)
- C4A: Behçet disease (ORPHA:117, very rare)
- CLPB: Autosomal dominant severe congenital neutropenia (ORPHA:486, frequent)
- GFI1: Autosomal dominant severe congenital neutropenia (ORPHA:486, frequent)
- MRAP: Familial glucocorticoid deficiency (ORPHA:361, frequent)
- CPOX: hereditary coproporphyria (OMIM:121300)
- ACAT1 (acetyl-CoA acetyltransferase 1): Beta-ketothiolase deficiency (ORPHA:134, frequent)
- BTD: biotinidase deficiency (OMIM:253260)
- POLG: Mitochondrial neurogastrointestinal encephalomyopathy (ORPHA:298, frequent); mitochondrial DNA depletion syndrome 1 (OMIM:603041, 27/29)
- PIK3CG: immunodeficiency 97 with autoinflammation (OMIM:619802, 1/1)
- TYMP: Mitochondrial neurogastrointestinal encephalomyopathy (ORPHA:298, frequent); mitochondrial DNA depletion syndrome 1 (OMIM:603041, 27/29)
- RHOBTB2: Alternating hemiplegia of childhood (ORPHA:2131, frequent)
- HADH (hydroxyacyl-CoA dehydrogenase): Hyperinsulinism due to short chain 3-hydroxylacyl-CoA dehydrogenase deficiency (ORPHA:71212, very frequent)
- SMPD1: Infantile neurovisceral acid sphingomyelinase deficiency (ORPHA:77292, occasional)
- ABCD1: Hirschsprung disease (ORPHA:388, occasional)
- SLC7A7 (solute carrier family 7 member 7): Lysinuric protein intolerance (ORPHA:470, frequent); lysinuric protein intolerance (OMIM:222700)
- IGHM: Autosomal non-syndromic agammaglobulinemia (ORPHA:33110, very frequent)
- ERBB2: Hirschsprung disease (ORPHA:388, occasional)
- NGF: hereditary sensory and autonomic neuropathy type 5 (OMIM:608654, 1/3)
- MT-ND5: MELAS (ORPHA:550, occasional)
- SEMA3C: Hirschsprung disease (ORPHA:388, occasional)
- PIK3CD: Autosomal non-syndromic agammaglobulinemia (ORPHA:33110, very frequent); Combined immunodeficiency with facio-oculo-skeletal anomalies (ORPHA:221139, occasional); Activated PI3K-delta syndrome 1 (ORPHA:693661, occasional)
- UBAC2: Behçet disease (ORPHA:117, very rare)
- TRAC: TCR-alpha-beta-positive T-cell deficiency (OMIM:615387, 2/2)
- IL12A: Behçet disease (ORPHA:117, very rare)
- NNT: Familial glucocorticoid deficiency (ORPHA:361, frequent)
- ERBB3: Hirschsprung disease (ORPHA:388, occasional)
- DGAT1 (diacylglycerol O-acyltransferase 1): congenital diarrhea 7 with exudative enteropathy (OMIM:615863, 2/2)
- CD79B: agammaglobulinemia 6, autosomal recessive (OMIM:612692, 1/1); Autosomal non-syndromic agammaglobulinemia (ORPHA:33110, very frequent)
- CFHR1: hemolytic uremic syndrome, atypical, susceptibility to, 1 (OMIM:235400)
- CYP27A1: cerebrotendinous xanthomatosis (OMIM:213700)
- MEN1 (menin 1): Multiple endocrine neoplasia type 1 (ORPHA:652, frequent); multiple endocrine neoplasia type 1 (OMIM:131100)
- NR0B1: X-linked adrenal hypoplasia congenita (ORPHA:95702, frequent)
- MPV17: mitochondrial DNA depletion syndrome 6 (hepatocerebral type) (OMIM:256810, 14/18)
- SLC2A1: Alternating hemiplegia of childhood (ORPHA:2131, frequent)
- STAT1: autoimmune enteropathy and endocrinopathy - susceptibility to chronic infections syndrome (OMIM:614162, occasional); STAT1-related autoimmune enteropathy and endocrinopathy-susceptibility to chronic infections syndrome (ORPHA:391487, frequent)
- CD247: T-B+NK+ severe combined immunodeficiency due to CD3delta/CD3epsilon/CD3zeta deficiency (ORPHA:169160, occasional)
- DOCK11: autoinflammatory disease, multisystem, with immune dysregulation, X-linked (OMIM:301109, 3/12)
- TNFRSF13B: immunodeficiency, common variable, 2 (OMIM:240500)
- ABCB11: progressive familial intrahepatic cholestasis type 2 (OMIM:601847); progressive familial intrahepatic cholestasis type 3 (OMIM:602347, 2/2)
- PERCC1: Diarrhea 11 (OMIM:618662, 9/9)
- SYK: immunodeficiency 82 with systemic inflammation (OMIM:619381, 5/6)
- SUGCT: glutaric acidemia type 3 (OMIM:231690)
- IL12A-AS1 (IL12A antisense RNA 1): Behçet disease (ORPHA:117, very rare)
- RAG1: Omenn syndrome (OMIM:603554); severe combined immunodeficiency, autosomal recessive, T cell-negative, B cell-negative, NK cell-positive (OMIM:601457)
- RECQL4: RAPADILINO syndrome (ORPHA:3021, frequent); rapadilino syndrome (OMIM:266280, 22/24); Rothmund-Thomson syndrome type 2 (ORPHA:221016, occasional)
- ALG8 (ALG8 alpha-1,3-glucosyltransferase): ALG8-congenital disorder of glycosylation (OMIM:608104, 1/1); ALG8-CDG (ORPHA:79325, occasional)
- CAD: developmental and epileptic encephalopathy, 50 (OMIM:616457, 1/1)
- SMO: Hirschsprung disease (ORPHA:388, occasional)
- PINK1: Young-onset Parkinson disease (ORPHA:2828, occasional)
- CFTR: cystic fibrosis (OMIM:219700, 15/71)
- LCK: severe combined immunodeficiency due to LCK deficiency (OMIM:615758, 1/1)
- ALG3 (ALG3 alpha-1,3- mannosyltransferase): ALG3-congenital disorder of glycosylation (OMIM:601110)
- CIITA: Immunodeficiency by defective expression of MHC class II (ORPHA:572, frequent)
- AP1S1: MEDNIK syndrome (OMIM:609313, 6/6)
- SLC22A5: systemic primary carnitine deficiency disease (OMIM:212140, 1/5)
- MT-TL1: MELAS (ORPHA:550, occasional)
- FAS (Fas cell surface death receptor): Behçet disease (ORPHA:117, very rare)
- TCN2: transcobalamin II deficiency (OMIM:275350, 1/3)
- B4GALT1: B4GALT1-CDG (ORPHA:79332, occasional)
- SDHA: Carney triad (ORPHA:139411, very frequent)
- TMPRSS15: congenital enteropathy due to enteropeptidase deficiency (OMIM:226200)
- WDR1: periodic fever, immunodeficiency, and thrombocytopenia syndrome (OMIM:150550, 3/6)
- SNCA: Young-onset Parkinson disease (ORPHA:2828, occasional)
- TSHR (thyroid stimulating hormone receptor): Familial gestational hyperthyroidism (ORPHA:99819, very frequent); Familial hyperthyroidism due to mutations in TSH receptor (ORPHA:424, very frequent)
- ALDH4A1: Hyperprolinemia type 2 (ORPHA:79101, occasional)
- MC2R: Familial glucocorticoid deficiency (ORPHA:361, frequent)
- DBH (dopamine beta-hydroxylase): Dopamine beta-hydroxylase deficiency (ORPHA:230, occasional)
- HBB: Beta-thalassemia major (ORPHA:231214, occasional); Unstable beta globin chain variant disease (ORPHA:231226, occasional)
- ERCC4 (ERCC excision repair 4, endonuclease catalytic subunit): Cockayne syndrome type 1 (ORPHA:90321, frequent)
- WAS: Wiskott-Aldrich syndrome (OMIM:301000)
- MVK: hyperimmunoglobulinemia D with periodic fever (OMIM:260920, 41/50); mevalonic aciduria (OMIM:610377, 2/3); Hyperimmunoglobulinemia D with periodic fever (ORPHA:343, frequent)
- SLC12A3: Gitelman syndrome (ORPHA:358, very rare)
- ACSF3: combined malonic and methylmalonic acidemia (OMIM:614265)
- IL23R: Behçet disease (ORPHA:117, very rare)
- TXNRD2 (thioredoxin reductase 2): Familial glucocorticoid deficiency (ORPHA:361, frequent)
- IDS: mucopolysaccharidosis type 2 (OMIM:309900)
- CD40LG: hyper-IgM syndrome type 1 (OMIM:308230, 31/56)
- ALAD: Porphyria due to ALA dehydratase deficiency (ORPHA:100924, occasional)
- BMPR1A: juvenile polyposis syndrome (OMIM:174900, frequent); Juvenile polyposis of infancy (ORPHA:79076, very frequent)
- IRF4: Whipple disease (ORPHA:3452, very frequent); immunodeficiency 131 (OMIM:621097, 1/1)
- ATP1A2: Alternating hemiplegia of childhood (ORPHA:2131, frequent)
- MT-TQ: MELAS (ORPHA:550, occasional)
- APOA1: (OMIM:620657, 1/1)
- ABCB4: progressive familial intrahepatic cholestasis type 3 (OMIM:602347, 2/2)
- IFNGR1: Behçet disease (ORPHA:117, very rare); immunodeficiency 27A (OMIM:209950)
- CPT1A: carnitine palmitoyl transferase 1A deficiency (OMIM:255120, 1/1)
- PHKG2 (phosphorylase kinase catalytic subunit gamma 2): Glycogen storage disease due to liver phosphorylase kinase deficiency (ORPHA:264580, very rare)
- SLC39A4: acrodermatitis enteropathica (OMIM:201100, 12/27)
- KDM6B: neurodevelopmental disorder with coarse facies and mild distal skeletal abnormalities (OMIM:618505, 1/1)
- DMPK: Congenital-onset Steinert myotonic dystrophy (ORPHA:589821, occasional)
- HLA-DQB1: celiac disease (OMIM:212750)
- LRRC8A: Autosomal non-syndromic agammaglobulinemia (ORPHA:33110, very frequent)
- HSD3B7 (hydroxy-delta-5-steroid dehydrogenase, 3 beta- and steroid delta-isomerase 7): congenital bile acid synthesis defect 1 (OMIM:607765)
- EDN3: Hirschsprung disease (ORPHA:388, occasional)
- BTK: isolated growth hormone deficiency type III (OMIM:307200)
- CD79A: agammaglobulinemia 3, autosomal recessive (OMIM:613501, 1/1); Autosomal non-syndromic agammaglobulinemia (ORPHA:33110, very frequent)
- CBL (Cbl proto-oncogene): Aggressive systemic mastocytosis (ORPHA:98850, frequent)
- STAR: Familial glucocorticoid deficiency (ORPHA:361, frequent)
- GDNF: Hirschsprung disease (ORPHA:388, occasional)
- DCLRE1C: Omenn syndrome (OMIM:603554)
- PIK3R1: Autosomal non-syndromic agammaglobulinemia (ORPHA:33110, very frequent); Activated PI3K-delta syndrome 2 (ORPHA:693681, occasional)
- RET: Hirschsprung disease (ORPHA:388, occasional); multiple endocrine neoplasia type 2B (OMIM:162300)
- HEXB (hexosaminidase subunit beta): Sandhoff disease, juvenile form (ORPHA:309162, occasional)
- ATP7A: Hirschsprung disease (ORPHA:388, occasional)
- RFX5: Immunodeficiency by defective expression of MHC class II (ORPHA:572, frequent)
- ERCC8: Cockayne syndrome type 1 (ORPHA:90321, frequent)
- LIPA: lysosomal acid lipase deficiency (OMIM:278000, 1/4); Cholesteryl ester storage disease (ORPHA:75234, frequent)
- SERPING1: hereditary angioedema with C1Inh deficiency (OMIM:106100); Hereditary angioedema type 1 (ORPHA:100050, frequent)
- KIF1B: neuroblastoma, susceptibility to, 1 (OMIM:256700)
- NRTN: Hirschsprung disease (ORPHA:388, occasional)
- MT-CO3: MELAS (ORPHA:550, occasional)
- CHD8: intellectual developmental disorder with autism and macrocephaly (OMIM:615032, 4/17)
- KLRC4: Behçet disease (ORPHA:117, very rare)
- NR3C2: autosomal dominant pseudohypoaldosteronism type 1 (OMIM:177735)
- HNF4A: Congenital hyperinsulinism due to HNF4A deficiency (ORPHA:263455, frequent)
- GNS: mucopolysaccharidosis type 3D (OMIM:252940)
- RAG2: Omenn syndrome (OMIM:603554); severe combined immunodeficiency, autosomal recessive, T cell-negative, B cell-negative, NK cell-positive (OMIM:601457)
- MT-ND4: MELAS (ORPHA:550, occasional)
- IL2RB: immunodeficiency 63 with lymphoproliferation and autoimmunity (OMIM:618495, 2/2)
- ADA: T-B-NK- severe combined immunodeficiency due to adenosine deaminase deficiency (ORPHA:277, frequent); severe combined immunodeficiency, autosomal recessive, T cell-negative, B cell-negative, NK cell-negative, due to adenosine deaminase deficiency (OMIM:102700, 1/1)
- DNAJC6 (DnaJ heat shock protein family (Hsp40) member C6): Young-onset Parkinson disease (ORPHA:2828, occasional)
- MT-TH: MELAS (ORPHA:550, occasional)
- AIRE: autoimmune polyendocrine syndrome type 1 (OMIM:240300, 14/24)
- CD55 (CD55 molecule (Cromer blood group)): protein-losing enteropathy (OMIM:226300, 8/11)
- MTR: methylcobalamin deficiency type cblG (OMIM:250940, 1/3)
- MLYCD: malonic aciduria (OMIM:248360); Malonic aciduria (ORPHA:943, occasional)
- SAT1: Pediatric systemic lupus erythematosus (ORPHA:93552, very rare)
- ZFYVE19: cholestasis, progressive familial intrahepatic, 9 (OMIM:619849, 2/9)
- NAXD: NAD(P)HX dehydratase deficiency (OMIM:618321, 1/6)
- IL10 (interleukin 10): Behçet disease (ORPHA:117, very rare)
- TNFRSF13C (TNF receptor superfamily member 13C): immunodeficiency, common variable, 2 (OMIM:240500)
- ANTXR2: hyaline fibromatosis syndrome (OMIM:228600, 16/29)
- CPT2: carnitine palmitoyl transferase II deficiency, neonatal form (OMIM:608836, 1/2)
- IGLL1: Autosomal non-syndromic agammaglobulinemia (ORPHA:33110, very frequent)
- PRKN: Young-onset Parkinson disease (ORPHA:2828, occasional)
- PODXL: Young-onset Parkinson disease (ORPHA:2828, occasional)
- PMM2: PMM2-congenital disorder of glycosylation (OMIM:212065, 5/20)
- ASL: Argininosuccinic aciduria (ORPHA:23, occasional)
- ZBTB24: immunodeficiency-centromeric instability-facial anomalies syndrome 2 (OMIM:614069, 2/7)
- ETHE1: Ethylmalonic encephalopathy (ORPHA:51188, frequent)
- CDKN1B: Multiple endocrine neoplasia type 1 (ORPHA:652, frequent); Multiple endocrine neoplasia type 4 (ORPHA:276152, frequent)
- SCN9A: primary erythermalgia (OMIM:133020)
- ATP8B1: progressive familial intrahepatic cholestasis type 3 (OMIM:602347, 2/2); progressive familial intrahepatic cholestasis type 1 (OMIM:211600)
- LIG3: Mitochondrial neurogastrointestinal encephalomyopathy (ORPHA:298, frequent)
- PHKB: Glycogen storage disease due to liver and muscle phosphorylase kinase deficiency (ORPHA:79240, very rare); glycogen storage disease IXb (OMIM:261750)
- PCSK1: obesity due to prohormone convertase I deficiency (OMIM:600955)
- TREH (trehalase): Trehalase deficiency (ORPHA:103909, occasional); Trehalase Deficiency (OMIM:612119)
- FOCAD: liver disease, severe congenital (OMIM:619991, 8/14)
- EFL1: Shwachman-Diamond syndrome 2 (OMIM:617941, 5/6)
- ALG9: ALG9-CDG (ORPHA:79328, occasional)
- HMGCL: 3-hydroxy-3-methylglutaric aciduria (ORPHA:20, occasional); 3-hydroxy-3-methylglutaric aciduria (OMIM:246450, 3/34)
- MT-TW: MELAS (ORPHA:550, occasional)
- VPS13C: Young-onset Parkinson disease (ORPHA:2828, occasional)
- MEFV: autosomal recessive familial Mediterranean fever (OMIM:249100, 30/446); Familial Mediterranean fever (ORPHA:342, frequent); Behçet disease (ORPHA:117, very rare)
- SMAD4: juvenile polyposis syndrome (OMIM:174900, frequent)
- PPP2R5C: Houge-Janssens syndrome 4 (OMIM:621185, 2/2)
- CCR1: Behçet disease (ORPHA:117, very rare)
- MMUT: methylmalonic aciduria due to methylmalonyl-CoA mutase deficiency (OMIM:251000, 47/266)
- KNSTRN: Combined immunodeficiency with facio-oculo-skeletal anomalies (ORPHA:221139, occasional)
- NAA10 (N-alpha-acetyltransferase 10, NatA catalytic subunit): Ogden syndrome (OMIM:300855, 1/8)
- DNMT3B: immunodeficiency-centromeric instability-facial anomalies syndrome 1 (OMIM:242860)
- IKZF1: Stevens-Johnson syndrome (ORPHA:36426, very frequent)
- AK2: Reticular dysgenesis (ORPHA:33355, very frequent); reticular dysgenesis (OMIM:267500, 2/2)
- IL6: inflammatory bowel disease 1 (OMIM:266600)
- WNT2B: diarrhea 9 (OMIM:618168, 20/20)
- TLK2: intellectual developmental disorder, autosomal dominant 57 (OMIM:618050)
- ICOS: immunodeficiency, common variable, 2 (OMIM:240500); immunodeficiency, common variable, 1 (OMIM:607594)
- GALT: classic galactosemia (OMIM:230400); Classic galactosemia (ORPHA:79239, occasional)
- ITPR3: immunodeficiency 133 (OMIM:621254, 1/1)
- NAGS: Hyperammonemia due to N-acetylglutamate synthase deficiency (ORPHA:927, very rare)
- DNM1L: encephalopathy, lethal, due to defective mitochondrial peroxisomal fission 1 (OMIM:614388, 1/1)
- NOD2 (nucleotide binding oligomerization domain containing 2): YAO SYNDROME (OMIM:617321, 34/52); inflammatory bowel disease 1 (OMIM:266600)
- CLCNKB: Gitelman syndrome (ORPHA:358, very rare)
- IL2RG: T-B+NK- severe combined immunodeficiency due to gamma chain deficiency (ORPHA:276, frequent)
- TNFRSF1A: Tumor necrosis factor receptor 1 associated periodic syndrome (ORPHA:32960, very frequent)
- SLC5A1: Glucose-galactose malabsorption (ORPHA:35710, very frequent)
- AMN (amnion associated transmembrane protein): Imerslund-Grasbeck syndrome type 2 (OMIM:618882, 2/8)
- ELP1: Riley-Day syndrome (OMIM:223900)
- BLNK: Autosomal non-syndromic agammaglobulinemia (ORPHA:33110, very frequent)
- TET2: Aggressive systemic mastocytosis (ORPHA:98850, frequent); Systemic mastocytosis with associated hematologic neoplasm (ORPHA:98849, occasional)
- PTEN: Juvenile polyposis of infancy (ORPHA:79076, very frequent)
- FEM1B: neurodevelopmental disorder with behavioral, ear, and skeletal abnormalities (OMIM:621263, 1/1)
- CD19: immunodeficiency, common variable, 2 (OMIM:240500)
- MT-TL2: Alternating hemiplegia of childhood (ORPHA:2131, frequent)
- TLR4 (toll like receptor 4): Behçet disease (ORPHA:117, very rare)
- PIGT: Paroxysmal Nocturnal Hemoglobinuria 2 (OMIM:615399, 1/1)
- MT-TS1 (mitochondrially encoded tRNA serine 1 (UCN)): MELAS (ORPHA:550, occasional)
- AGA: aspartylglucosaminuria (OMIM:208400)
- MT-CO2: MELAS (ORPHA:550, occasional)

Genes in whose patients this phenotype was looked for and not seen (1):
- SPINK5 : Netherton syndrome (OMIM:256500, 0/2)

Further genes annotated to more specific terms (157):
FCHO1, GUCY2C, MTTP, EPCAM, LMO1, TERT, PHOX2B, IKBKG, HPS1, IL37, GREM1, RABL3, AMACR, PALLD, RACGAP1, SON, VPS33B, SDHD, MAP3K14, TFRC, ERCC2, LRBA, RBCK1, BRCA1, ATP6AP1,
MYCN, F5, SLC51A, PLVAP, F9, SLC51B, OAS2, IL10RA, ENG, ITGA6, TP53, SAMD9, ARPC1B, IDUA, F8, CD109, PKP1, CASP8, CHD7, HEATR3, IL21R, ATRX, SKIC3, PI4KA, NUDCD3,
ITGA2B, KRAS, GP1BB, CHASERR, PLEC, TOM1, SHARPIN, ACVRL1, ITGA2, BRCA2, BACH2, RNF113A, VIPAS39, G6PC1, AGR2, POLA1, CARD11, TKFC, UBE3C, NHEJ1, PGM1, LIN28B, HACE1, IPO8, SPINK5,
CARD8, PTCRA, ASAH1, IKBKB, RNF31, CDKN2A, ORAI1, USP7, ETFA, STAT5B, PSMB10, CARMIL2, TTC7A, UNC45A, SPINT2, DEF6, EGFR, DOCK2, RYR3, ADAM17, ZNFX1, ALK, NDC1, WDR83OS, SLC26A3,
MADD, TRAF3, IL2RA, SPOUT1, IL6ST, PPP2R5D, ACSL5, IRF2BP2, SLC35C1, JAK3, ALG1, FOXP3, COG6, PALB2, KIF23, TAOK1, ATP5F1A, CD3G, FLT3LG, KMT5B, STK11, COX15, ITGB3, FAH, SMARCD2,
RMRP, GP1BA, IL21, IKZF2, ITGB4, GINS3, ZAP70, SLC9A3, VPS45, COG4, ITGB2, SLC10A2, GATA6, ADNP, NLRC4, C5, ETFDH, ETFB, CCDC47, NFKBIA, ARPC5, ATM, ITCH, CLMP, DNASE2,
MAN2B2, ATP6V0A1, B2M, SAA1, SLC19A1, REL, HYOU1
